Gene set: analgesia
Species: Mus musculus (genes given as human orthologs)
Database: Harmonizome dataset MPO Gene-Phenotype Associations
Description: An agnosia that is a loss of the ability to perceive and process pain. (Human Disease Ontology, DOID_0060145)
Link: http://www.informatics.jax.org/searches/Phat.cgi?id=MP:0004270
Set type: phenotype
Association: gene-phenotype associations from phenotyping studies of knockout mice
Measurement: association by various assays depending on phenotype

Genes (26):
- TMC1 (transmembrane channel like 1)
- MAP1B (microtubule associated protein 1B)
- MAPK6 (mitogen-activated protein kinase 6)
- NBEA (neurobeachin)
- CDH23 (cadherin related 23)
- SOX10 (SRY-box transcription factor 10)
- NTRK1 (neurotrophic receptor tyrosine kinase 1)
- DLG2 (discs large MAGUK scaffold protein 2)
- CDK5 (cyclin dependent kinase 5)
- MC1R (melanocortin 1 receptor)
- ERBB3 (erb-b2 receptor tyrosine kinase 3)
- WFS1 (wolframin ER transmembrane glycoprotein)
- NRG1 (neuregulin 1)
- SNAP25 (synaptosome associated protein 25)
- MYO6 (myosin VI)
- KIF1B (kinesin family member 1B)
- PLCB3 (phospholipase C beta 3)
- ATP1A2 (ATPase Na+/K+ transporting subunit alpha 2)
- KIF1A (kinesin family member 1A)
- SLC17A7 (solute carrier family 17 member 7)
- KLF7 (KLF transcription factor 7)
- PCSK2 (proprotein convertase subtilisin/kexin type 2)
- MUSK (muscle associated receptor tyrosine kinase)
- SLC7A7 (solute carrier family 7 member 7)
- MYOG (myogenin)
- RYR1 (ryanodine receptor 1)
